Disease: Jaundice, Chronic Idiopathic
Species: Homo sapiens
Database: DisGeNET, all sources
UMLS: C0022350
Class: Disease or Syndrome

Score 0.3 or more (1):
- ABCC2 (ATP binding cassette subfamily C member 2)

Score 0.1 to 0.3 (4):
ABCC3 RDX KLHL1 SYCE1L

Score below 0.1, mostly text-mined (8):
ABCC6, DPP4, ABCC1, S100A12, UCP1, ABCG2, MARCKSL1, WLS
